# protein targeting to ER

Organism: Candida albicans SC5314
Source: Gene Ontology annotations
Aspect: biological process
Evidence codes: IBA biological aspect of ancestor; ISS sequence or structural similarity

The process of directing proteins towards the endoplasmic reticulum (ER) using signals contained within the protein. One common mechanism uses a 16- to 30-residue signal sequence, typically located at the N-terminus of the protein and containing positively charged amino acids followed by a continuous stretch of hydrophobic residues, which directs the ribosome to the ER membrane and initiates transport of the growing polypeptide across the ER membrane.

Genes annotated directly (1):
- SEC61 (translocon subunit): acts upstream of or within, ISS PMID:15341916

Genes annotated directly: involved in, IBA (4):
SPC3, SRP101, CAALFM_CR07660CA, SPC2

Further genes annotated to more specific terms (16):
- CAALFM_C101940CA (signal recognition particle subunit)
- CAALFM_C109280WA (uncharacterized protein)
- CAALFM_C306750WA (translocon subunit)
- CAALFM_C306970WA (signal recognition particle subunit)
- CAALFM_C403930CA (RNA-binding signal recognition particle subunit)
- CAALFM_C404440WA (Sec63 complex subunit)
- CAALFM_C602470WA (signal recognition particle subunit)
- CAALFM_C703830CA (uncharacterized protein)
- CAALFM_CR01490CA (Arf family guanine nucleotide exchange factor)
- KAR2 (Hsp70 family ATPase)
- SEC62 (Sec63 complex subunit)
- SEC63
- SEC65 (RNA-binding signal recognition particle subunit)
- SGT2 (Sgt2p)
- SRP54 (RNA-binding signal recognition particle subunit)
- SSH1 (Ssh1p)

Identifier: GO:0045047
Synonyms: protein targeting to endoplasmic reticulum; protein-endoplasmic reticulum targeting; protein-ER targeting
Parent terms: is a protein targeting; is a establishment of protein localization to endoplasmic reticulum
Child terms with annotated genes: SRP-dependent cotranslational protein targeting to membrane (13); post-translational protein targeting to endoplasmic reticulum membrane (10)
